Gene set: PMC5752532-oncotarget-08-109436-s004.xlsx-Cancer Vs Normal-down-Wnt Signaling Pathway
Species: Homo sapiens
Database: Enrichr library Rummagene signatures
Study: PMC5752532
Set type: gene sets mined from supplementary tables of open-access papers
Resource: https://rummagene.com/

Labelled down (19):
- BTRC (beta-transducin repeat containing E3 ubiquitin protein ligase)
- WNT10B (Wnt family member 10B)
- PPP2R1B (protein phosphatase 2 scaffold subunit Abeta)
- CCND2 (cyclin D2)
- SFRP4 (secreted frizzled related protein 4)
- DKK2 (dickkopf Wnt signaling pathway inhibitor 2)
- JUN (Jun proto-oncogene, AP-1 transcription factor subunit)
- PPP2R5A (protein phosphatase 2 regulatory subunit B'alpha)
- WIF1 (Wnt inhibitory factor 1)
- CCND1 (cyclin D1)
- SFRP1 (secreted frizzled related protein 1)
- WNT6 (Wnt family member 6)
- FZD4 (frizzled class receptor 4)
- DKK1 (dickkopf Wnt signaling pathway inhibitor 1)
- DVL2 (dishevelled segment polarity protein 2)
- PPP2R1A (protein phosphatase 2 scaffold subunit Aalpha)
- SFRP5 (secreted frizzled related protein 5)
- FZD1 (frizzled class receptor 1)
- WNT4 (Wnt family member 4)
